# NCI-H1793

Organism: Homo sapiens
Source: Harmonizome dataset Sanger Dependency Map Cancer Cell Line Proteomics
Set type: cell line
Association: gene-cell line associations by differential expression of genes across cell lines
Measurement: protein expression by mass spectrometry

cell line derived from Non-Small Cell Lung Carcinoma Tumour (Cell Model Passports, SIDM00755)

Higher abundance (98):
ACOT13, AGPS, AHNAK2, AKR1C3, AKR1D1, ALDH1A2, ALDH1B1, ALDH2, ALDH3A2, ARID3B, ATP13A1, BLVRB, BRCC3, BTAF1, C1orf35, CBR1, CDCA5, CES1, COL1A2, CPNE8, CS, CTSA, CTSB, CTSL, CYB5B,
CYP4F11, DNAAF10, EHMT2, ENDOG, ESYT2, G6PD, GCLM, GLA, GPC1, GSN, GSR, HADHA, HK1, HSDL2, INA, INTS5, LACTB2, LCMT1, LPCAT1, LRCH2, MAP7D2, ME1, MRPS18C, MRPS35, MSH3,
NAMPT, NCOR1, NISCH, NNT, NTHL1, PDE12, PEX3, PITRM1, PPIP5K2, PPP1R12BP1, PPP1R21, PTGES2, PTGR1, PTPN1, RAB10, RALBP1, RALY, SCAMP4, SFN, SHKBP1, SIPA1, SLC25A12, SLC27A4, SMC5, SOD2,
SPEN, SPRYD7, SRXN1, STAT5B, STBD1, TAX1BP1, THUMPD1, TK2, TKT, TOE1, TOMM7, TONSL, TRAF2, TRMT61B, TRMU, TUBA4A, TXNRD1, TXNRD2, UGDH, UPF3B, ZMYND11, ZNF318, ZNF671

Lower abundance (98):
- WDR70 (WD repeat domain 70)
- MTMR6 (myotubularin related protein 6)
- MLXIPL (MLX interacting protein like)
- VPS28 (VPS28 subunit of ESCRT-I)
- SRRM2 (serine/arginine repetitive matrix 2)
- ULBP2 (UL16 binding protein 2)
- CDC42BPA (CDC42 binding protein kinase alpha)
- WBP11 (WW domain binding protein 11)
- ARHGEF34P (Rho guanine nucleotide exchange factor 34, pseudogene)
- LOC105373961
- ZC3H13 (zinc finger CCCH-type containing 13)
- PHLDA2 (pleckstrin homology like domain family A member 2)
- YBEY (ybeY metalloendoribonuclease)
- CYCS (cytochrome c, somatic)
- NLRP1 (NLR family pyrin domain containing 1)
- SIN3A (SIN3 transcription regulator family member A)
- USF1 (upstream transcription factor 1)
- MAPK3 (mitogen-activated protein kinase 3)
- THRAP3 (thyroid hormone receptor associated protein 3)
- GSTA3 (glutathione S-transferase alpha 3)
- MIR4645 (microRNA 4645)
- RPL38 (ribosomal protein L38)
- RBMS3 (RNA binding motif single stranded interacting protein 3)
- NCOA6 (nuclear receptor coactivator 6)
- GUF1 (GTP binding elongation factor GUF1)
- ZKSCAN1 (zinc finger with KRAB and SCAN domains 1)
- RPS19BP1 (ribosomal protein S19 binding protein 1)
- RPRD2 (regulation of nuclear pre-mRNA domain containing 2)
- UTP3 (UTP3 small subunit processome component)
- SMC3 (structural maintenance of chromosomes 3)
- ZNF462 (zinc finger protein 462)
- PAXBP1 (PAX3 and PAX7 binding protein 1)
- NUDT16 (nudix hydrolase 16)
- SLC39A10 (solute carrier family 39 member 10)
- ORC6 (origin recognition complex subunit 6)
- GLYCTK (glycerate kinase)
- MSI2 (musashi RNA binding protein 2)
- PHYKPL (5-phosphohydroxy-L-lysine phospho-lyase)
- MYO9B (myosin IXB)
- TRIM21 (tripartite motif containing 21)
- ERI1 (exoribonuclease 1)
- KRR1 (KRR1 small subunit processome component)
- NUDT16L1 (nudix hydrolase 16 like 1)
- PRCP (prolylcarboxypeptidase)
- CLINT1 (clathrin interactor 1)
- MORC3 (MORC family CW-type zinc finger 3)
- UBQLN4 (ubiquilin 4)
- C5orf24 (chromosome 5 open reading frame 24)
- CUL2 (cullin 2)
- CENPC (centromere protein C)
- KEAP1 (kelch like ECH associated protein 1)
- SARNP (SAP domain containing ribonucleoprotein)
- EIF4EBP1 (eukaryotic translation initiation factor 4E binding protein 1)
- ASF1B (anti-silencing function 1B histone chaperone)
- SF3B5 (splicing factor 3b subunit 5)
- GABARAPL2 (GABA type A receptor associated protein like 2)
- TBC1D5 (TBC1 domain family member 5)
- CCSER1 (coiled-coil serine rich protein 1)
- HEXIM1 (HEXIM P-TEFb complex subunit 1)
- USP39 (ubiquitin specific peptidase 39)
- PLEKHA5 (pleckstrin homology domain containing A5)
- TM7SF3 (transmembrane 7 superfamily member 3)
- GGA1 (golgi associated, gamma adaptin ear containing, ARF binding protein 1)
- PARP14 (poly(ADP-ribose) polymerase family member 14)
- MGAT5 (alpha-1,6-mannosylglycoprotein 6-beta-N-acetylglucosaminyltransferase)
- ANXA9 (annexin A9)
- YTHDF2 (YTH N6-methyladenosine RNA binding protein F2)
- SNORA49 (small nucleolar RNA, H/ACA box 49)
- ATP1A3 (ATPase Na+/K+ transporting subunit alpha 3)
- CNPY3 (canopy FGF signaling regulator 3)
- BYSL (bystin like)
- SMC1B (structural maintenance of chromosomes 1B)
- FBP1 (fructose-bisphosphatase 1)
- ESF1 (ESF1 nucleolar pre-rRNA processing protein)
- SIGMAR1 (sigma receptor chaperone 1)
- MPHOSPH8 (M-phase phosphoprotein 8)
- PSMG3 (proteasome assembly chaperone 3)
- SMC1A (structural maintenance of chromosomes 1A)
- RBM6 (RNA binding motif protein 6)
- UCP1 (uncoupling protein 1)
- ZNF384 (zinc finger protein 384)
- NAA35 (N-alpha-acetyltransferase 35, NatC auxiliary subunit)
- VRK3 (VRK serine/threonine kinase 3)
- SNAPIN (SNAP associated protein)
- XTBD1 (XRN2 binding domain containing 1)
- TRMT2A (tRNA methyltransferase 2A)
- SAR1A (secretion associated Ras related GTPase 1A)
- IK (IK cytokine)
- TMPO (thymopoietin)
- FAM186A (family with sequence similarity 186 member A)
- MED1 (mediator complex subunit 1)
- CDKAL1 (CDKAL1 threonylcarbamoyladenosine tRNA methylthiotransferase)
- CUL4A (cullin 4A)
- NCKAP1 (NCK associated protein 1)
- DDX39B (DExD-box helicase 39B)
- GLYR1 (glyoxylate reductase 1 homolog)
- ITSN1 (intersectin 1)
- CNOT2 (CCR4-NOT transcription complex subunit 2)

Link: https://cellmodelpassports.sanger.ac.uk/passports/SIDM00755
